# regulation of protein secretion (GO:0050708)

Organism: Danio rerio
Source: FishEnrichr library GO Biological Process 2018
Set type: genes annotated to a Gene Ontology biological process

Genes (14):
- gck (glucokinase (hexokinase 4))
- llgl1 (LLGL scribble cell polarity complex component 1)
- llgl2 (LLGL scribble cell polarity complex component 2)
- ppid (peptidylprolyl isomerase D)
- rfx3 (regulatory factor X, 3 (influences HLA class II expression))
- rfx6 (regulatory factor X, 6)
- rhbdf1a (rhomboid 5 homolog 1a (Drosophila))
- rhbdf1b (rhomboid 5 homolog 1b (Drosophila))
- sstr5 (somatostatin receptor 5)
- stxbp5a (syntaxin binding protein 5a (tomosyn))
- stxbp5b (syntaxin binding protein 5b (tomosyn))
- stxbp5l (syntaxin binding protein 5L)
- tfap2b (transcription factor AP-2 beta)
- uqcc2 (ubiquinol-cytochrome c reductase complex assembly factor 2)
